Organism: Rattus norvegicus
Source: miEAA, GO Annotations indirect mature

microRNAs (1):
rno-miR-27a-3p

microRNA set: female courtship behavior (GO:0008050)
